Organism: Homo sapiens
Source: miEAA, NPInter mature

microRNAs (143):
- hsa-miR-155-3p
- hsa-miR-553
- hsa-miR-520h
- hsa-miR-4277
- hsa-miR-934
- hsa-miR-369-3p
- hsa-miR-2110
- hsa-miR-34a-3p
- hsa-miR-15b-3p
- hsa-miR-448
- hsa-miR-375-3p
- hsa-miR-711
- hsa-miR-148b-3p
- hsa-miR-4311
- hsa-miR-374b-3p
- hsa-miR-936
- hsa-miR-137-3p
- hsa-miR-3138
- hsa-miR-922
- hsa-miR-3145-3p
- hsa-miR-302b-3p
- hsa-miR-589-3p
- hsa-miR-758-3p
- hsa-miR-153-3p
- hsa-miR-30a-3p
- hsa-miR-744-3p
- hsa-miR-340-3p
- hsa-miR-564
- hsa-miR-100-3p
- hsa-miR-93-3p
- hsa-miR-221-3p
- hsa-miR-124-3p
- hsa-miR-548d-3p
- hsa-miR-194-3p
- hsa-miR-125a-3p
- hsa-miR-548o-3p
- hsa-miR-20b-3p
- hsa-miR-545-3p
- hsa-miR-590-3p
- hsa-miR-5688
- hsa-miR-520g-3p
- hsa-miR-22-3p
- hsa-miR-3180-3p
- hsa-miR-1193
- hsa-miR-302a-3p
- hsa-miR-20a-3p
- hsa-miR-106b-3p
- hsa-miR-29a-3p
- hsa-miR-542-3p
- hsa-miR-526b-3p
- hsa-miR-195-3p
- hsa-miR-141-3p
- hsa-miR-489-3p
- hsa-miR-4260
- hsa-miR-218-1-3p
- hsa-miR-520a-3p
- hsa-miR-4259
- hsa-miR-25-3p
- hsa-miR-92a-1-5p
- hsa-miR-495-3p
- hsa-miR-576-3p
- hsa-miR-367-3p
- hsa-miR-519c-3p
- hsa-miR-3122
- hsa-miR-3153
- hsa-miR-574-3p
- hsa-miR-502-3p
- hsa-miR-363-3p
- hsa-miR-4269
- hsa-miR-106a-3p
- hsa-miR-33b-3p
- hsa-miR-30d-3p
- hsa-miR-29c-3p
- hsa-miR-635
- hsa-miR-374a-3p
- hsa-miR-320e
- hsa-miR-15a-3p
- hsa-miR-1183
- hsa-miR-6838-5p
- hsa-miR-4325
- hsa-miR-519a-3p
- hsa-miR-143-3p
- hsa-miR-29b-1-5p
- hsa-miR-3166
- hsa-miR-30e-3p
- hsa-miR-4275
- hsa-miR-365a-3p
- hsa-miR-568
- hsa-miR-511-5p
- hsa-miR-23a-3p
- hsa-miR-4282
- hsa-miR-552-3p
- hsa-miR-29b-2-5p
- hsa-miR-579-3p
- hsa-miR-17-3p
- hsa-miR-581
- hsa-miR-3154
- hsa-miR-204-5p
- hsa-miR-603
- hsa-miR-129-2-3p
- hsa-miR-548l
- hsa-miR-200a-3p
- hsa-miR-570-3p
- hsa-miR-580-3p
- hsa-miR-378a-3p
- hsa-miR-549a-3p
- hsa-miR-211-5p
- hsa-miR-670-5p
- hsa-miR-149-3p
- hsa-miR-578
- hsa-miR-32-3p
- hsa-miR-23b-3p
- hsa-miR-208b-3p
- hsa-miR-519d-3p
- hsa-miR-623
- hsa-miR-1323
- hsa-miR-424-3p
- hsa-miR-503-5p
- hsa-miR-3168
- hsa-miR-92b-3p
- hsa-miR-208a-3p
- hsa-miR-33a-3p
- hsa-miR-4328
- hsa-miR-3119
- hsa-miR-548t-5p
- hsa-miR-365b-3p
- hsa-miR-338-3p
- hsa-miR-9-3p
- hsa-miR-519b-3p
- hsa-miR-96-3p
- hsa-miR-1303
- hsa-miR-7-1-3p
- hsa-miR-21-3p
- hsa-miR-203a-3p
- hsa-miR-497-3p
- hsa-miR-34b-3p
- hsa-miR-16-1-3p
- hsa-miR-3174
- hsa-miR-498-5p
- hsa-miR-525-3p
- hsa-miR-323a-3p
- hsa-miR-548c-3p
- hsa-miR-3156-5p

microRNA set: SKI
